# Genistein

Organism: Homo sapiens
Source: DSigDB
Evidence: kinase inhibitor profiling, MRC panel

Targets (5):
- AURKB (aurora kinase B): 13.0% of control activity at 50.00uM
- CSNK1D (casein kinase 1 delta): 6.0% of control activity at 50.00uM
- DYRK1A (dual specificity tyrosine phosphorylation regulated kinase 1A): 11.0% of control activity at 50.00uM
- MKNK2 (MAPK interacting serine/threonine kinase 2): 14.0% of control activity at 50.00uM
- PIM2 (Pim-2 proto-oncogene, serine/threonine kinase): 8.0% of control activity at 50.00uM
